ZNF639 (zinc finger protein 639)
Homo sapiens, DoRothEA

Confidence scale: A (highest, curated) to E (lowest, predicted from motifs or co-expression)

Confidence C, negative mode of regulation (29):
- PTPN11 (protein tyrosine phosphatase non-receptor type 11)
- ZNF143 (zinc finger protein 143)
- HIPK3 (homeodomain interacting protein kinase 3)
- SAMD8 (sterile alpha motif domain containing 8)
- HMGB1 (high mobility group box 1)
- PDS5B (PDS5 cohesin associated factor B)
- PPP4R3A (protein phosphatase 4 regulatory subunit 3A)
- UBE3A (ubiquitin protein ligase E3A)
- SEC22C (SEC22 homolog C, vesicle trafficking protein)
- PTP4A2 (protein tyrosine phosphatase 4A2)
- AHCTF1 (AT-hook containing transcription factor 1)
- RHEB (Ras homolog, mTORC1 binding)
- SIN3A (SIN3 transcription regulator family member A)
- SEPTIN2 (septin 2)
- RO60 (Ro60, Y RNA binding protein)
- ZC3H7A (zinc finger CCCH-type containing 7A)
- CTBS (chitobiase)
- MAPK9 (mitogen-activated protein kinase 9)
- MTDH (metadherin)
- CSDE1 (cold shock domain containing E1)
- EPM2A (EPM2A glucan phosphatase, laforin)
- ZZZ3 (zinc finger ZZ-type containing 3)
- PHF10 (PHD finger protein 10)
- PPP2R5C (protein phosphatase 2 regulatory subunit B'gamma)
- URI1 (URI1 prefoldin like chaperone)
- RNF38 (ring finger protein 38)
- MEF2A (myocyte enhancer factor 2A)
- DNM1L (dynamin 1L)
- SLC30A5 (solute carrier family 30 member 5)
